Organism: Homo sapiens
Source: Rat Genome Database disease ontology annotations
Evidence codes: EXP inferred from experiment; IAGP association of genotype and phenotype; IDA direct assay; IEP expression pattern; IMP mutant phenotype; ISO sequence orthology

Genes annotated directly (34):
- ADAMTS13 (ADAM metallopeptidase with thrombospondin type 1 motif 13): EXP from CTD PMID:19260037
- ALB (albumin): IEP PMID:6683982
- AP3B1 (adaptor related protein complex 3 subunit beta 1): IAGP from ClinVar PMID:25741868
- CD36 (CD36 molecule (CD36 blood group)): IAGP from ClinVar PMID:16493488; IAGP from ClinVar PMID:25741868
- CD40 (CD40 molecule): IEP PMID:17654056
- CD40LG (CD40 ligand): IDA PMID:16188945; IEP PMID:17654056; ISO PMID:22537155 | treatment, IMP PMID:18341638
- CD86 (CD86 molecule): IEP PMID:19379594 | treatment, IDA PMID:20581660
- DNMT3A (DNA methyltransferase 3 alpha): IEP PMID:18683034
- DNMT3B (DNA methyltransferase 3 beta): IEP PMID:18683034 | susceptibility, IAGP PMID:23000068
- DOCK8 (dedicator of cytokinesis 8): IAGP from ClinVar PMID:25741868
- FAS (Fas cell surface death receptor): IEP PMID:10776692
- FCGR2A (Fc gamma receptor IIa): ISO PMID:20699442 | susceptibility, IAGP PMID:22123287 | treatment, IEP PMID:21131591
- FCGR2B (Fc gamma receptor IIb): IAGP PMID:19549396 | disease progression, IAGP PMID:15566359 | treatment, IDA PMID:21131591; ISO PMID:21045192; ISO PMID:22257295
- FCGR3A (Fc gamma receptor IIIa): IAGP PMID:11380443 | susceptibility, IAGP PMID:22123287 | treatment, IAGP PMID:23484707; ISO PMID:15479722
- GP1BA (glycoprotein Ib platelet subunit alpha): ISO PMID:16861348
- HLA-DQB1 (major histocompatibility complex, class II, DQ beta 1): treatment, IAGP PMID:10435723
- HLA-DRB1 (major histocompatibility complex, class II, DR beta 1): treatment, IAGP PMID:10435723
- IKZF1 (IKAROS family zinc finger 1): IAGP from ClinVar PMID:25741868
- IL10 (interleukin 10): disease progression, IAGP PMID:22677268; IAGP PMID:25051072
- IL18 (interleukin 18): IEP PMID:24801815
- IL1A (interleukin 1 alpha): IAGP PMID:21591983
- IL1RN (interleukin 1 receptor antagonist): susceptibility, IAGP PMID:20626741
- IL2 (interleukin 2): susceptibility, IAGP PMID:20626741
- IL4 (interleukin 4): disease progression, IAGP PMID:25051072
- ITGB3 (integrin subunit beta 3): IDA PMID:10936026; ISO PMID:24258817
- LRBA (LPS responsive beige-like anchor protein): IAGP from ClinVar PMID:25741868
- MIR130A (microRNA 130a): IEP PMID:24801815
- MIR409 (microRNA 409): treatment, IEP PMID:23360331
- NFKB1 (nuclear factor kappa B subunit 1): IAGP from ClinVar PMID:25741868
- PLAT (plasminogen activator, tissue type): IEP PMID:2129164
- PTPN22 (protein tyrosine phosphatase non-receptor type 22): IAGP PMID:21597364
- SOCS1 (suppressor of cytokine signaling 1): IAGP from ClinVar PMID:25741868
- TGFB1 (transforming growth factor beta 1): IEP PMID:24763013; IEP PMID:24801815 | disease progression, IEP PMID:11886393
- TNFRSF13B (TNF receptor superfamily member 13B): IAGP from ClinVar PMID:16007086

Shown not to apply (2):
- FCGR2A : no association, IAGP PMID:23249566
- PTPN22 : no association, IAGP PMID:27309885

Disease: autoimmune thrombocytopenic purpura
A primary thrombocytopenia that involves relatively few platelets in blood as a result of autoantibodies.
Identifier: DOID:8924
Synonyms: AITP; Autoimmune Thrombocytopenia; autoimmune thrombocytopenias; autoimmune thrombocytopenic purpuras; idiopathic thrombocytopenic purpura; Idiopathic Thrombocytopenic Purpuras
Parent terms: is a primary thrombocytopenia; is a Thrombocytopenic Purpura
